Organism: Homo sapiens
Source: Harmonizome dataset ENCODE Histone Modification Site Profiles (part 2 of 2)
Set type: histone modification site profile
Association: gene-histone modification site profile associations by modification of histone near gene in cell line
Measurement: histone DNA-binding by ChIP-seq

Genes, continued:
SUPT7L, SNORD77, MFSD8, SNORD37, TRIP10, DHX40, DHODH, RPS27A, CLDN6, SLC20A1, DNAH14, ZNF829, JMJD6, PEX16, NDUFA8, ZNF566, ARHGAP11A, RAB5IF, HNRNPH2, DRC10, RNF26, PRELID3A, PGAP3, DNAJC27-AS1, EXT2,
MYCL, EPHX3, PECR, PSMD13, UNC50, JPH4, PHIP, BOLA3, TRAPPC12, EIF3I, H1-10-AS1, BCKDHA, SLC2A12, ARV1, GJB7, GGNBP2, MIRLET7F1, MRPS2, SNAPIN, MRPL12, CENPE, SLC6A8, SWI5, RPL14, DDX56,
RBFA, CHCHD4, MON1B, EIF2B4, SLC52A2, EXOC8, PAM, COX18, VDAC3, ZDHHC21, NDUFB7, SNX21, TOP6BL, RELA, NYNRIN, KLHDC2, TSSC4, WTIP, MIR1253, ERCC3, LAD1, CD63, SMG5, ANKZF1, SBDSP1,
ZNF577, ACP2, ARRDC4, TMEM200C, SHQ1, SLC61A1, CKLF, LINC00471, TVP23C-CDRT4, ZFP36, LOC645513, TMEM39B, AP3B2, HM13, ATP6V1F, KMT5A, PARP14, DPCD, MBD4, TUBA1A, SIK2, MIR3655, TSACC, GTF2H5, CMTR1,
RFX1, COPS7A, PSMD3, MYDGF, TNFRSF10A-DT, BPGM, TMED3, SCAF1, SPIN2B, CEP95, MLST8, ZBTB49, TRIM6, CORO7, PDCD2, LOC652276, LRSAM1, MIR3190, ITFG1, DUS3L, NDUFAF8, PSME2, HINT2, NFKBIZ, MIR19B1,
MYL6B, WFS1, SEC61A2, AFMID, LOC728752, BUD31, PLEKHH1, MIR1278, CBY3, AUP1, YIPF1, TMEM38A, TFPT, LYPLA2, NKAP, MTFR2, CHCHD2, MRPS12, EXOSC9, TMEM185B, TPRA1, MAF1, TYW1B, MIR3609, XRCC6,
E2F8, YIPF4, ZNF71, ATG7, ATF6B, DCTD, TAX1BP3, PRORP, LRFN3, GYG1, EEF1D, IRF1, PLS1, ITGA5, PPP1R12B, INPPL1, EI24, TSPAN4, PCYOX1, ELK1, ABCF3, FKBP10, SNAP29, SRF, P3H1,
MIR4667, PRORSD1P, GADD45G, ZNF331, SP2, NANOG, HMMR, METTL4, KAZALD1, RAB25, RABIF, HESX1, MCM8, LRWD1, SYVN1, H2AC7, PAFAH1B3, SF3B2, SMIM8, LOC100505666, MIR148B, MIR4762, SNORA51, METTL26, SLC75A1,
DBF4B, DENND4B, IRAK1BP1, UFSP2, HIRIP3, UEVLD, ARHGAP19, C3orf38, COPS9, SLC25A5, MMAA, INTS2, CA11, CCNL2, TSFM, AP4B1, STX8, ANXA6, TIMM17B, NEU1, C7orf25, FCGRT, ZMAT5, SRP9, PSMC6,
UBA52, USP39, CYC1, NPRL2, MIR148A, ING4, COQ3, USP5, ERCC6, ZNF496, MIR620, NUDT5, PLEKHM2, HACD2, ARPC4, RTCA, PHF7, ZNF23, LZTR1, FAM86HP, RNF19B, C10orf95, ST20-AS1, KRABD4, SNX19,
HAPLN3, SNORD110, B2M, KIF24, EMC9, ATP6AP1, HSD17B11, POM121C, TTC13, CEP76, SNORD49A, LTBP1, FAM241B, ZFP37, PUS7L, MIR663B, MUS81, MXD4, ELOF1, COA3, DCAF13, ERLIN1, C2orf76, RTEL1-TNFRSF6B, DDIT3,
DDX54, PCK2, LZTS2, SCARNA10, TRMT1L, NOL7, LCMT2, ANKRD42, WFDC3, SPNS1, C19orf47, TADA2A, PRPF31, BCL2L13, SHMT1, FICD, GALNT4, INO80B, GPR18, YJU2, ELP5, ATP6V1D, H3C4, GGCX, PLXNB2,
NARF, TBCCD1, MIR133A1, MAGOHB, NDST1, AHSA1, POLR1G, IDE, TCEA1, NKRF, RNF214, RRP36, HYCC2, ING3, RAMAC, SERAC1, IGFBPL1, LDAH, POLB, NEMF, FAM218A, DNMBP-AS1, RNF115, STRIP1, CEP57L1,
PIAS3, RPL13AP5, MTCL3, PEX14, MIR658, FHL3, NUDT15, C12orf57, ALG12, DENND10P1, MICU3, ATP5F1A, ING5, PLCXD1, PICK1, ZNF302, SNHG9, LANCL1, ZNF542P, POLRMT, ZNF286B, FLJ42351, BEND6, ZPR1, ESR2,
TACO1, RECQL5, RIT1, MRPL46, ERCC5, ARMC9, BBS1, TTI2, CDT1, GNG10, PTRH2, MRPL37, BCS1L, ORAI3, RWDD2B, ASL, SANBR, CBX5, TGDS, MPDU1, HEXIM2, THOP1, RIPK1, ASCC2, SNHG5,
SLC9A8, HES1, BLOC1S5-TXNDC5, PER2, SETD1A, YAE1, DPH3, FAM86B1, TRMT61A, APRT, BROX, IFT74, MRPS24, DMWD, MED10, HOMEZ, GPHRA, MAGEH1, FAM133A, PSENEN, GPN3, WDR5, ZNF846, TULP3, BCAS4,
MKNK2, HDAC3, SRP68, NSUN6, ARL2-SNX15, PLEKHG2, TRIM65, SCAND2P, CENATAC, PEX6, VPS4A, EPG5, CCDC120, KAT2A, HIC2, LSM10, GPN2, SCPEP1, KLHDC3, DAPK3, LOC100507346, CEPT1, MIR4312, SPIN3, ZNF324,
HERC2, B9D1, CNOT9, PLPP6, MINDY1, TSGA10, BAGE5, POLR2E, ARHGEF18, MAU2, ZNF252P, H2AX, GFOD3P, VKORC1L1, CSRNP3, PAK6, GABRQ, PI4KA, CCDC134, PSPH, RAB11FIP3, CTU1, RPS11, EXOSC10, EIF1AY,
HAUS4, UGGT2, RBM34, ERLIN2, NUP88, CYP2S1, INTU, SNORD104, TBCD, RBM3, TK1, RPL27A, LENG1, NEK8, PPP1R7, CWC25, ZNF596, CIRSR, PHB1, FOXD3, MRPL24, ITPKC, EXO1, TFE3, SUSD1,
CCDC122, ARL6IP4, HEBP1, ALG8, DENND10, ZNF430, THYN1, SF3A1, PTGR2, UCHL1, DCAF10, HPS6, PAF1, ATP13A1, DDX19A, CHMP1A, ENTREP3, PEBP1, MIR1908, KIF7, PPP1R14B, SELENOW, EIF4A1, CLCN2, PHF20L1,
B4GALNT4, SNORA57, RPL41, ACAA1, ZNF17, BIRC2, UFC1, CCDC61, SEC22A, CEP89, ANKRD40, SNORD7, ZNRD2, TAMM41, GPX1, GTF3C1, ZNF808, ARMH4, SLC35A3, GFUS, GAL3ST3, DIXDC1, RASGEF1B, FOXB1, RUVBL2,
NRM, RFC2, SCG3, CTSD, ANKRD9, PIM1, CD47, THAP5, UBE2L6, C20orf96, TST, DOCK7, ZNF227, SLC35A5, ZBED8L, MIR644A, DPP3, UGDH, MPST, COA6, PASK, BDH2, MIR3155B, EIF3K, ELAC1,
GPAA1, CEP250, CXCL3, ATP5F1D, TBC1D7, GRWD1, ZNF793, SLC29A1, RPS28, RNF25, NME4, SPG11, POLG, ACTB, METTL6, KYAT1, CD99P1, BABAM1, SNORD101, KBTBD7, ADAMTS7, TMEM151B, SLC39A13, SNHG8, GALNS,
JADE2, NOC3L, ZNF585A, MIR302B, IFT122, NEK9, CORO7-PAM16, TAF1, RFNG, LOC440700, ATXN7, SRCIN1, TMEM256, TUBA1B, TMCO6, LOC100131691, ADAM19, VASN, THOC5, SNORD66, UNC119, PET100, TIMM17A, SLC7A3, DFFB,
SETDB2, MIR4781, MAZ, CLDN12, TAF6, CCDC32, ZNF623, UBA3, TBL3, ZNHIT2, UBXN6, ANAPC1, SNORD35A, RPA2, TMEM186, SF3A3, FBXL12, MAVS, ID3, CHAC1, RBAK, TIMM13, PPP2R3C, DLAT, PPME1,
LAMTOR5, SFI1, MIB2, JRKL, DNAJB1, ELOVL1, TEFM, FDXR, RNF19A, DOLPP1, MIR425, SRXN1, RITA1, C18ORF21, HMGCL, MBD6, ZNF687, ALG11, DUSP7, ZBTB37, TAF7, H3-3B, PCYT2, TBC1D17, CREBRF,
IDH3B, VWCE, GADD45B, HDAC8, SNORD138, TRIM6-TRIM34, HDGFL2, CISD1, RTL8A, ABHD17A, TMED2, LOC646471, PITPNM1, EMC6, TUBB4B, SMIM26, OSGEP, MRPL54, TMSB10, DORIP1, DOP1B, ZNF524, ADAMTS6, LAMTOR2, LACC1,
PIBF1, NOP14-AS1, ZNF268, TNFRSF10A, SNORA33, CCNG1, DNAJC14, SNORD139, MCRIP2, RASEF, MESTIT1, TIGD7, SNHG3, ZNF419, TMSB4Y, NAP1L2, UTP25, GDI1, PPIE, AURKB, ATXN7L3, MIR367, KATNAL1, ZNF155, MCM9,
RCCD1, KAT14, USP11, GON7, ZNF568, NME6, LOC100506469, FOXO4, AAMP, ADM5, NAP1L3, CDC25C, SLC25A10, BPHL, GSTP1, MIR4646, ATP5PD, LOC100289511, BTD, SNORA7A, ESF1, RHBDF2, DCTN2, RNF123, C1orf216,
CGGBP1, WBP1L, CREG1, CIAO1, LOC100507373, RPL35, TMEM9, COQ8B, GTF3C3, CHLSN, DOK1, CRABP2, EIF4ENIF1, WDR55, EZH1, ING2, CDHR2, H2BC11, TNFAIP1, KNL1, LRRC59, DCTN5, RNF133, SLC38A12, SIRT7,
ST20, MTERF1, PDCD2L, INCA1, ZNF570, ZMYM5, MST1, ARHGAP32, CCDC141, SMC2, GNA14, ZNF408, FKBP1B, MFF, NIF3L1, HNRNPA1P10, STX4, ZNF674, DENND1B, FAAH2, ARB2A, SUGP1, LRFN4, RPA1, ASB16-AS1,
NKX1-2, ADCY1, CD59, OLFML3, LINC00115, LINC00102, HCCS, RRP9, ZGPAT, WDR35, C16orf95, L3MBTL2, R3HDM4, COA8, ZNF142, FAM20A, SLC25A28, NUP85, ZSCAN9, PSMD6, LENG8, PRPSAP2, DDHD2, C3orf18, PSME1,
POLD1, TPD52L2, TRMT10B, RPL18A, SLC50A1, CRIPT, TADA3, C5orf22, IKBKB, UBALD2, CRLS1, POLR2G, ZDHHC8, POLR3D, BRPF1, UQCRC2, MIR1236, RPS16, EEF1A1, CLDN9, CBFA2T2, LOC100268168, CCDC121, EIF4EBP2, CNPY4,
FAM199X, SOX21, RHOT1, UCP2, MIR1-2, CWC15, CIAO2A, YJU2B, SNORA70D, CPSF3, ZBTB18, ZNF174, C22orf39, SNORD87, CNTD1, SARS2, FAN1, RPL13, POLR1C, MED29, SLC38A7, TMEM208, RTN4RL2, ZNFX1, AP4M1,
ARGFXP2, PLK2, COPZ1, CCDC51, PRDX4, SPATA24, CBR1, CNTROB, LHX5, TMEM268, DIMT1, QPCTL, LARGE2, ORC2, C12orf43, ACOT8, GGA1, RPLP1, PPCDC, STAT1, DDIAS, AP5Z1, CDC26, DHX57, SNORD98,
SEC61B, ZNF266, TMEM38B, MIS12, MIR18B, CYB5D2, TCN2, MIR611, BORCS8, MED18, ARHGAP11B, GM2A, TSTD2, ABHD10, PPAN-P2RY11, SURF1, PPP1R26, PHF10, NFKBIL1, JUNB, SPAG7, SNORD82, WDR24, UBIAD1, RRN3P3,
ATF4, DHPS, GIGYF1, FANCD2, MXI1, HPN, DVL2, SNORD75, ZNF773, ADHFE1, TPCN1, HYPK, PRPF3, POLL, RARRES2, ZNF252P-AS1, NETO1, ZSCAN20, TMCO1, EME2, ELMOD3, AGL, TRAPPC2B, GALT, CMPK1,
RHPN1, NUDT12, DNAJC30, HIF3A, IKBIP, PPIL2, BRIX1, GPHRB, EIF2B3, GPATCH11, PIH1D2, SDF4, KIF3A, CIAO2B, AMT, SNORD111, TXLNA, TARBP1, OFD1, ATP2A1, CRELD2, C9orf78, DDIT4, LOC100507250, TPRKB,
VPS45, EXOSC5, MRPL35, MIR3618, SH3BP1, EIPR1, RBSN, ZNF677, AVEN, ZNF830, SELENOS, LINC00339, ZNF581, PRMT5, HADHA, POLDIP2, COASY, CARD8-AS1, MRPL21, SEC11C, CCDC174, CAPNS1, DNAI4, SCARNA16, ARHGEF5,
DCPS, SLC22A20P, IFITM2, DGLUCY, CDK11B, DUSP1, ING1, VPS11, TARS2, MIR4775, SNORA78, HDDC2, STX12, GPATCH3, SLC44A2, ENOX2, SLC30A7, DHRS7B, TIMM10B, CSGALNACT2, EXOC7, C1orf74, SLC71A2, IFT38, PTCD3,
SLC39A11, WIPF2, SCRIB, RNF41, LOC100128398, CENPBD1P, RFT1, RBBP4, LLGL2, SLC67A2, SNX29, ZNF224, BANF1, RRAGC, ACER3, COQ7, CFL2, CREM, HEMK2, KMT5C, CDC42BPG, AKR7A2, ATG13, CWF19L2, AP2S1,
ALDH7A1, BOK, PPP1R13L, VGLL3, RNF32, TRMT112, DHRS13, PDSS2, ZNF502, STON1-GTF2A1L, NCBP2, MIR3198-1, OR2T1, CLU, CASC3, RNH1, ELAC2, ATP8B2, GPR161, GABPA, AKT1S1, ATXN1L, HS3ST2, EEA1, BLOC1S5,
CDK4, TMA7, SMIM10L2B, PLCB3, MIR4536-1, TUT1, SLC30A6, MIR708, CLPP, LOC148413, GNS, C15orf40, CHMP4A, KTI12, ATRN, ARPC1B, GSK3A, LAP3, SNORD42B, LOC554206, TOR3A, CENPP, IGSF9, ZFP82, ZNF517,
POLD2, ARHGEF40, TMEM60, FOXM1, GOLM2, KIF16B, HSD17B10, EFS, ISG20L2, PRXL2A, ZNF140, MRPS7, H2BC7, TMEM187, ZNF671, UBOX5, POLR2I, TMEM126B, VIPAS39, TEX14, PPP1R27, SNORA3A, ZMYM6, SNORD15B, TRAPPC13,
LOC220729, SNORA48, PYROXD1, KRI1, LOC729506, DALRD3, MIR661, NMNAT1, MRPL38, BRCA1, VIM, TMEM128, SPMIP5, SLC43A3, NEK2, HMGN2, IMPACT, CASKIN2, LOC148709, F3, ERMP1, FKBP8, SLC25A5-AS1, CSTPP1, ZFYVE19,
MIR4322, UBE2C, SAMD15, GFER, CCDC97, NOM1, DPAGT1, NDUFA5, CHRAC1, ZNF432, AHI1, ZNF557, SFSWAP, SNORA46, CC2D2B, MIR4461, TRIM41, CC2D1A, RPS27L, POLR3C, IPMK, FBXL9P, CCDC126, PON2, CYB5R3,
DIPK1B, DTX3, RNASEK, TPM1, RPL30, COPRS, ADCK1, USF3, RNASEH1, DUSP3, HEATR1, ZNF767P, ZDHHC9, CPS1, GTF2F1, TMEM9B, EXOSC8, BAP1, POLQ, SNX6, TOMM70, SLC25A14, B4GALT3, WDR73, KIF1C,
OGG1, MCRIP1, SNORA3B, HCFC1R1, HSD17B7, PTCD1, CSTB, PGPEP1, TSLIG2, PCYOX1L, MUTYH, UROS, HPS1, CADM4, RAD51C, EIF1B, NOL9, CENPI, ABHD18, MED25, SNORA71C, RPL36A, SLC33A1, PA2G4, TFB1M,
SCYL1, ZNF587, ASB6, CFAP95, SLC71A3P, RBM23, PTPN6, SNHG7, ALKBH4, ZNF473, PRPF18, NOP2, MIR26A2, NPHP3-ACAD11, MRPL9, MIR19A, EXOG, ATP5MJ, ATOSA, RASL11B, PTPN23, SNORD1C, PLK1, ZNF512B, UNG,
E4F1, MCTS1, HMGB1, SRGAP3, NUMBL, PLA2G3, JAGN1, RNASEH2C, NDUFA7, RPL9, DUSP4, TAF10, POC5, ZC4H2, MARS1, RPS10, E2F2, SIGMAR1, SNORD93, NMRAL1, SLC60A2, BUD13, SZT2, SPSB3, DLG4,
GMEB2, MIR17, SLC25A15, CITED2, PAFAH2, RAD23A, ZNF655, ACTR10, THAP8, ZNF280B, FAXC, SRSF8, OPTN, FAHD1, PCNX3, SCARNA2, DELE1, CCNH, PRDX5, STRN4, MIR4530, FANCM, CCDC124, MIR1539, CLTCL1,
P3H4, ZNF839, H2AC25, LNP1, CKLF-CMTM1, FLCN, SPICE1, NBAS, MIR1306, PMS2P1, ZNF358, CA2, ZNF425, TLCD5, PIK3R2, SSBP1, MICALL1, USF1, ARL2, TMEM209, ABRAXAS2, ANAPC16, MIR3146, FLJ37035, NDUFB5,
CLN5, CMTM7, PKDCC, RPS13, MKKS, LOC339874, MTHFR, ZYX, LOC730101, PCCB, GON4L, H2AC11, STX5, TMEM169, ERMARD, AKR1A1, PARK7, MIR99B, CDC6, NIFK, SNORD68, MOB2, PNKD, PSKH1, ZNF629,
PRRT3, TRAPPC2, HLTF, SKIC3, TTTY10, HSD11B2, ZSCAN26, ZSCAN32, MLX, RTCB, MTO1, PPDPF, ZNF878, MIR3928, PIGO, POLR2F, MACF1, ZFP41, DCAF15, TSR1, PSMD10, NIPSNAP2, PIGU, LOC100379224, GLYR1,
BDP1, ZNF197, MRPL17, YARS1, FGFBP3, MIR4707, ZNF778, SEC14L1, FBH1, SLC15A3, ATP5F1B, CYB561A3, RMND5A, FIZ1, RASSF7, COX15, C1GALT1C1, PRRT2, TAS1R1, FAM86B2, SEZ6L2, POLD3, SCARNA4, HEY2, CPSF4,
NPHP3, TMEM147, CALR, MPND, SEC13, SDCBP2, CYBC1, HINFP, ZSWIM4, YIF1A, SLC12A4, PHYHIP, MIGA1, MIR3944, TMEM50A, POLG2, GCFC2, HROB, MAD2L2, RIGI, RPL19, INTS4, SF3B5, NR1H3, SH3GLB2,
PLXNA3, PUSL1, MCM7, LDOC1, TAF12, NRARP, POLR1E, IFT27, CCAR2, TOE1, PMF1, NDC80, SACK1H, SNORA36A, CEP57, MICAL1, BOC, NDOR1, DENND4A, MRPL48, MRPS31, DTD2, ALKBH2, GPRIN2, PEMT,
IPO13, MRPL16, ZNF397, TEX261, RPL23AP53, CCNQ, ATG9A, C2orf42, CYB5D1, LOC389247, PHKB, DCTN4, KCTD2, TCEANC, P4HTM, IDH3A, GZF1, SNORA38, TMOD2, COQ4, NUDT16L2P, RPL29, CPZ, RIC8A, SLX4,
NAALAD2, HSDL2, RRP7A, HACL1, ZC3H8, GMEB1, SLF2, DNAL1, RTTN, MRPL49, HPS4, PTOV1, PCSK7, RETREG2, NUP188, CEP131, TBC1D13, NHP2, C22orf23, BCAP31, EBP, MIR663A, IFRD2, PHLDA3, MCTS2,
PAN2, NANS, ANKRD16, BAG1, SNORD50B, SMIM7, MIR3136, SNRNP27, METTL14, FOXRED2, MIR4749, CXXC1, DTWD2, ACTG1, UTP15, SDF2L1, NDUFAF5, BIVM, RBM7, NOP9, CPT2, KRCC1, HEMK1, NTAN1, TUBB2A,
LOC441242, PGP, TFB2M, MRRF, IMP4, GTPBP2, ZNF513, CDIPT, ADCY3, IARS2, DCLRE1B, SNORD76, CEP19, DOHH, BLOC1S3, GLB1L, SNORA41, P4HB, P3H3, SNORA80E, SPATA25, GLA, RXYLT1, TMBIM4, ACOX1,
ZNF653, LOC100507564, PLBD2, KRABD3, MFSD12, GNAZ, BBS4, HEXIM1, DPPA4, RGL2, RAB13, CLSTN3, APPL1, YIF1B, LOC100130950, RFX5, RAB33B, ZNF746, AFG2A, SFXN2, ECSIT, MLF2, TSPAN17, MIEF1, DDX49,
TRMT6, ASMT, COL6A4P1, GNG7, NDUFA1, POP4, TAF13, RPAP1, FAH, FLJ30679, NDUFS1, IFT54, EHD1, XRCC3, FABP5, ATP6V0D1, BLOC1S1, VPS33B, MPHOSPH10, ZNF347, PUS1, ITPA, ZNF788P, ZFAND1, ZNF2,
AGO4, RRP7BP, PWP1, TRIP6, LOC100499484, BOLA3-DT, CRB3, FAM76A, KRT10-AS1, SNORA19, LOC100506801, LINC00526, DRG2, FAM32A, ATP5MK, DDX18, MRPL27, CCT6A, SWT1, TIMM50, UQCRB, RPP25L, CXCL5, MLLT11, DUSP28,
SLC13A3, MIR26B, AIRIM, FMC1, GMPPB, MT1X, H4C2, WRAP73, EIF3G, TMEM125, ZNF880, SNF8, UPF3B, CACTIN, RB1, KDM8, ZSCAN23, TSKU, PTS, C11orf68, VPS53, SPACA5, STK16, USP37, ATF1,
TMEM127, APEH, CCDC66, KCNAB2, NPHP4, ENPP5, DYNC2I2, CREBL2, FLOT2, LOC100507557, HDHD5, MYO9A, COMMD4, COX7C, THBS1, METTL18, RBM42, CHPF, C8G, CHST12, ACTN3, VPS29, RPPH1, STARD9, ANAPC2,
CEP104, PSRC1, MIR4709, HES3, URM1, ZNF543, CREB3L1, MIR3191, PAGR1, MAP3K8, AKTIP, POLR1A, SERPING1, PKIG, YIPF3, GSTZ1, ZNF582, H2BC5, PROCA1, PIGF, PHYKPL, SNX17, EXOSC6, SNORD58C, THNSL1,
TBCE, ZNF844, ZNF785, TMEM256-PLSCR3, MIR302C, TMT1A, COX19, SEPTIN7P2, UBE2A, ALKBH1, ZKSCAN4, FAAH, TTC5, AP1S1, MIR605, DBNL, MED12, ITPRIPL1, H4C12, ZSWIM3, EMC7, COX6A1, ATP5IF1, SLC25A16, COQ5,
NYAP1, MRPS23, ENO3, MAP4K1, POP7, COX17, ZNF875, BIRC5, USP19, DHX38, PIGQ, GET1, DDX51, SIGIRR, STK36, BRMS1, TEN1, CLDN4, PAIP2B, CSTF2, ESS2, RBMX2, COG7, LYSMD1, SLC25A4,
TRAPPC6A, DESI1, BRK1, ZGRF1, METTL1, FAM135A, TSEN34, OS9, ITGB1BP1, RPL4, NUDT16L1, MIR1282, TSPAN11, ARFRP1, PCNT, UBC, RUNDC1, PAQR4, S1PR2, RUFY3, PBX2, LRRC2, NPRL3, AFG2B, KNSTRN,
TUBGCP5, CCNA2, GTSE1, GDF11, MIR3193, NDUFB6, GAA, KIAA1191, PER1, AP1M1, PRUNE1, BRSK1, HTRA2, NBR2, RPS8, ACER2, CSAD, PSMD2, ACTR8, TIPRL, RRN3P1, ATG3, GNAS, IDH3G, SRCAP,
C1orf220, XRN2, TRAPPC5, TMSB15A, SLC33A2, TESK1, UBB, MOSPD1, MRM3, RWDD4, PROSER3, CBLB, SNORD69, DCLK1, DNAJC16, AFG1L, KRT19, SEC24C, RETSAT, ACBD5, GAS5, UBL7, SLX4IP, ZNF480, VAMP1,
CHMP2A, ZNF282, FASTK, RTL8C, QDPR, UBE2Q1, SLC17A5, SLC7A6OS, SRD5A3, USP34, NSUN7, MIR92B, ASAH2B, ZMYM3, MRPS26, THADA, C2CD5, MTFR1L, SRP19, CAMSAP3, RSRC1, MBLAC1, PHTF2, XPO5, SNORD72,
SDC3, ZBTB48, ZKSCAN5, TRO, SERP1, DAP3, MRPL15, ACTR2, RAP1GDS1, BTRC, HTATSF1, HMGN4, TRAIP, BCL2L2, PPIL3, TMEM167B, GTF3C6, SPACA6, EIF1, HSPBP1, ATP5MC1, PQBP1, C1orf159, MIR106A, VMA12,
MRPS15, ID1, HARBI1, ATP6V1E1, FAM234A, TWF1, MRE11, MAPDA, ZNF7, RPAP2, MAIP1, KRT18, PBRM1, ZNF385D, RBBP9, PALB2, MTRNR2L1, PEX10, MFSD2A, BABAM2, TRAPPC9, KLHL20, FKBP2, SCAMP5, EEF1AKMT1,
CCNB2, XKR8, TUBB2B, NSUN3, SNORD74, PCDHB2, UTP4, ZFP30, APLF, ZCCHC4, SLC35D1, PLEKHM3, MTX1, NUB1, TMEM234, TRUB2, PIN4, VEGFB, CECR3, FAM76B, B3GAT3, TWF2, BTN2A1, CCDC137, RAB2B,
DUSP12, PIGY, MRPS34, TLE5, UTP6, SIRT5, UGT3A2, CORO2A, GATD1, SNORA24, ATP6V0A1, PCTP, PACRGL, SENP8, SNORA15, ANKLE2, POLR3B, PEX26, RNF31, LOC100506083, CYB561, NUF2, SPATA33, CLIP1, SAR1A,
AFG3L1P, TIPIN, STAT6, BEND5, H2BC21, G6PD, MIR4513, CCDC8, EXD3, PCDHB3, MED24, DSN1, NDUFB8, DANCR, SNORA81, PIP4K2C, TRAPPC3, ZIC3, ECHS1, TIMM8B, MCEE, DSC2, RAD54L, TIMM23, PPP4R3B,
DARS2, COMMD10, TRIM46, UBLCP1, H2AJ, ARRDC3, SLC38A10, ANAPC11, MIR548G, SNORD59A, MIR4741, PRCP, GLMN, HINT3, SH3GL2, MFAP1, SNORA50C, AP4E1, TOPBP1, KDF1, EFCAB6, TSR2, RER1, TXNL4B, POLR2K,
PPP1CA, SRM, LOC100288748, ZNF747, POLR1H, GOLPH3L, ZXDB, POM121, ARHGAP4, UQCRC1, BMF, CACFD1, C9orf43, RAB4B, KCTD21, RPF2, SNHG10, FLVCR2, POLE3, ANKRD30BL, PALM2AKAP2, DGCR11, PDZD11, POLH, FAM110B,
IRAK4, C1orf54, ZNF33B, NCAPD2, TFAP4, IFITM1, TROAP, SNORA26, AACS, PRPSAP1, SYMPK, FYRD1, INHBE, CCS, SNORA44, SLC38A6, RPS6, DICER1, EXOSC4, INKA2, H2BC8, RPS6KB1, SNORA61, LOC100335030, FZD7,
PGD, TIGD6, ATP6V1G2, IRF3, RAD9B, WDR47, RPS6KB2, PGLS, KRTCAP2, LIPG, FASN, TAS2R19, FANCA, CD68, CCDC25, MRM1, HOOK2, KLHDC7A, ZBED8, NKAPD1, KHDRBS1, NDUFS2, DOLK, ZNF684, MIR550B2,
CALM1, PIGW, RNF181, IK, TMEM258, KLHL26, IER3, FBXO21, DHX30, MIR301B, AAAS, TUSC2, SRRD, NCKIPSD, EFL1, NBN, ASCC1, DMAC2, PRKCSH, NUDCD2, HARS1, SLC30A5, TVP23B, SLC2A6, LINC03042,
TRAF6, TNIP2, CWF19L1, CDK10, ACTR6, RPS15, INSR, ARL6, ZMPSTE24, RING1, MYG1, NUCB1, TMSB4X, FBXL19, SLC2A8, MVK, ABITRAM, KCTD13, MIR18A, RBBP8, ZC3H6, SLC12A9, FAAP24, NOL11, FBXW5,
LMBR1L, ETF1, CHURC1, HUS1B, H1-4, ZNF487, LOC100630923, CPSF7, LONP2, MED22, EFCAB14, TRRAP, SLC39A3, LOC728739, YIPF5, RTN4IP1, NOTCH3, PMS2, ABHD4, ZNF205, FOXRED1, LYRM2, SNORA71E, ACAD10, GOLGA2,
SNX32, LYAR, SNORD34, ZNF226, GARIN5A, PTPRU, RRAGA, MTRF1, TCEAL9, LOC100505549, SAR1B, TAF2, TTYH1, KIF13B, EIF4A3, SH2D3A, ALG3, TP53INP1, SEMA4C, SGCE, TEPSIN, MIR124-1, MIER1, SCRN3, SLC31A1,
TLCD1, SEPTIN3, TRNAU1AP, JPH3, DGCR6L, FAU, FOS, GLRX, ATG16L2, FIS1, PHTF1, RNF40, TRMT5, PAXX, TOP2A, ZNF254, PPM1E, TMEM98, DPM2, ASPHD2, ARID3A, CFAP61, CFAP57, DROSHA, MDFI,
PPP2R5D, IFT88, CCDC87, GCDH, CREB3, GEMIN2, ZNF225, MCAT, SNHG6, PCDH9, ATP5F1C, AVPI1, FUNDC1, SPCS1, SAC3D1, NNAT, CHRM3, PDHB, DBNDD2, EOLA2, IFT52, TIMCC, AARSD1, CCNF, POLR2H,
TMEM41A, CTU2, IGBP1, MEN1, PIN1, S100A1, TTC23

Gene list: H3K79me2_H1-hESC_hg19_1
